Phenotype: bulbourethral gland cyst
Species: Mus musculus
Database: Mouse Genome Informatics, Mammalian Phenotype annotations of single-gene genotypes
Description: presence of one or more membrane-lined sacs containing gas, fluid, or semisolid matter in the bulbourethral gland
Identifier: MP:0005304
Synonyms: bulbourethral gland cysts; Cowper gland cyst; Cowper gland cysts; cystic bulbo-urethral gland; cystic bulbourethral gland; cystic Cowper's gland
Parent terms: is a abnormal bulbourethral gland morphology; is a abnormal cyst

Genes whose perturbation gives this phenotype (1):
- Tgfb2 (transforming growth factor, beta 2): Tgfb2<tm1Doe>/Tgfb2<+> PMID:12220125
